# pyrroline-5-carboxylate reductase activity

Organism: Mus musculus
Source: Gene Ontology annotations
Aspect: molecular function
Evidence codes: IBA biological aspect of ancestor; IDA direct assay; IEA electronic annotation; IGI genetic interaction; IMP mutant phenotype; ISO sequence orthology; ISS sequence or structural similarity

Catalysis of the reaction: L-proline + NADP+ = 1-pyrroline-5-carboxylate + NADPH + H+.

Genes annotated directly (4):
- Noxred1 (NADP+ dependent oxidoreductase domain containing 1): enables, IBA
- Pycr1 (pyrroline-5-carboxylate reductase 1): enables, IDA PMID:23743200; IMP (part of L-proline biosynthetic process) PMID:37432745; IEA; ISS; 2 more
- Pycr2 (pyrroline-5-carboxylate reductase family, member 2): enables, IGI with Pycr1 (part of L-glutamate catabolic process; occurs in mitochondrial matrix) PMID:33734376; IMP (part of L-proline biosynthetic process; occurs in mitochondrial matrix) PMID:33734376; IEA; ISS; 2 more
- Pycr3 (pyrroline-5-carboxylate reductase 3): enables, IEA; ISS; IBA; ISO; 2 more

Identifier: GO:0004735
Parent terms: is a oxidoreductase activity, acting on the CH-NH group of donors, NAD or NADP as acceptor
